Relations of Homo sapiens DOCK8-AS1 in MSigDB transcription factor motif sets, through Pathway Commons

DOCK8-AS1 has its expression controlled by ETS2; GATA1; GATA6; MEF2A; POU3F1; ZNF384.